Organism: Xenopus tropicalis
Source: Alliance of Genome Resources disease annotations
Evidence codes: IEA electronic annotation

Associated genes (1):
- pla2g6 (phospholipase A2 group VI): implicated via orthology, IEA based on PLA2G6 (Hsa)

Disease: neurodegeneration with brain iron accumulation 2B
A neurodegeneration with brain iron accumulation that has material basis in autosomal recessive inheritance of mutation in the PLA2G6 gene on chromosome 22q13.1.
Identifier: DOID:0110736
Synonyms: atypical neuroaxonal dystrophy; NBIA2B; Neurodegeneration With Brain Iron Accumulation, PLA2G6-Related
Parent terms: is a autosomal recessive disease; is a neurodegeneration with brain iron accumulation
